GO term: intussusceptive angiogenesis
Species: Mus musculus
Database: Gene Ontology annotations
Description: The formation of new blood vessels as a result of the insertion and extension of lumenal tissue pillars.
Identifier: GO:0002041
Parent terms: is a angiogenesis
Child terms with annotated genes: blood vessel endothelial cell migration involved in intussusceptive angiogenesis (1)
Aspect: biological process
Evidence codes: IMP mutant phenotype

Genes annotated directly (1):
- Ccn1 (cellular communication network factor 1): acts upstream of or within, IMP (results in formation of extraembryonic component) PMID:12446788

Further genes annotated to more specific terms (1):
- Lemd3 (LEM domain containing 3)
